Set: protein binding transcription factor activity
Species: Homo sapiens
Database: Harmonizome dataset GO Molecular Function Annotations 2015
Description: Interacting selectively and non-covalently with any protein or protein complex (a complex of two or more proteins that may include other nonprotein molecules), in order to modulate transcription. A protein binding transcription factor may or may not also interact with the template nucleic acid (either DNA or RNA) as well. (Gene Ontology, GO_0000988)
Link: http://amigo.geneontology.org/amigo/term/GO:0000988
Set type: molecular function

Genes (554):
PDLIM1, PROX1, NCOR2, JUP, POU1F1, CITED1, ANKRD1, TOB1, GMEB1, NSD1, HAND2, PPRC1, ATN1, SKOR1, USP22, NCOA3, JADE1, ASCL1, AIP, MRTFB, FHL2, SUPT3H, NAB2, CBFB, UBP1,
BHLHE40, TSG101, GTF2A2, ZFPM2, SIRT1, MED18, TRIM22, PRMT5, KDM5B, JMY, LPIN3, PIAS1, MYOCD, TLE4, BMAL1, PIAS2, SOX17, GLMP, LIMD1, BCL11A, DYRK1B, ZNF710, ESR2, TRIP4, ZNF667,
ZNF593, TFCP2L1, GMEB2, TAF5L, NKX2-2, ATF5, YWHAB, NPM1, AEBP1, WDR77, USP16, USP21, ZSCAN1, MNT, GTF2A1, ESRRB, TAF7L, RBPMS, RIOX2, ELK3, SMARCA2, MAGED1, ATXN7L3, UXT, MXD4,
AJUBA, ID3, HMGA1, SAP130, GRIP1, EOMES, PRMT2, RNF14, TLE2, NEUROG1, ZBTB32, SOX4, TGFB1I1, TRRAP, LPIN1, SKI, NCOA7, TAF1, ARID1A, TBX18, MED12, MED14, HEY2, MXI1, ZNF865,
TGIF1, CARM1, TBPL1, SIAH2, JUNB, CTBP2, BCOR, TDRD3, E2F7, TRIM24, TONSL, TAF6L, PITX1, VGLL1, ELK4, ARID1B, CTCF, CBFA2T3, PSMC3IP, TCF4, NCOA2, RAN, SF1, BHLHE41, FUS,
THRB, KLF4, PPARA, E4F1, PITX2, SMARCA4, NEUROD2, ANKAR, NR1H2, ZNF281, SRF, PEX14, NR0B2, TAF11, TBL1XR1, TLE1, COPS5, BEND6, KLF7, HOXC6, NR1I2, SMARCD3, MTA1, SRCAP, TFAP2B,
HDAC1, MECP2, NFYC, HCFC2, URI1, ZHX2, GMNN, TBL1Y, DNMT3B, SUPT20H, DR1, PQBP1, HOMEZ, WWOX, JAZF1, ZNF274, MED26, SERTAD2, MTDH, RUNX1T1, ZHX3, YBX3, C1D, RBFOX2, CNOT2,
DCC, PPP1R13L, MED6, HDAC7, NCOR1, MYCBP, SNW1, BASP1, TFEC, TCF20, PPARGC1B, HSBP1, MED1, YAP1, SMARCB1, ARL2BP, TAF4, TBX20, NFKBIZ, LDB2, CALCOCO1, ACTL6A, MEIS2, CEBPA, MBD1,
ZNF662, ACTN4, GABPA, MED23, MSX2, UBE2L3, GATA4, MED7, SOX10, PHF2, BATF3, SETD3, ACTL6B, PRPF6, CREG1, MTA2, KAT2A, PRKCB, TDG, RCOR2, RNF4, NMI, NFE2L3, TAF9B, ARNT,
SIN3B, MED27, ERF, PRRX1, WWC1, ATF7IP, CCAR1, JUN, ING4, HIF1A, CCDC62, DMAP1, KAT6A, HDAC5, BRDT, KMT5A, HMGA2, RELB, ABRA, NFKB2, SIN3A, ELF3, PPARG, NOC2L, SP4,
WWTR1, TBXT, SFMBT1, POU2AF1, OLIG3, NR1H4, SIX3, TADA3, MAP3K10, LHX9, CCNE1, BRD7, MYOD1, NR1H3, CDX2, SMARCD1, PUS1, SAP30, DCAF6, SAP18, IRF3, SMAD3, MUC1, HIRA, MXD1,
KLF12, TFDP1, PCBD1, SLC30A9, MED21, CBFA2T2, NOTCH2, ALX1, MED15, TRIP11, NANOG, UTF1, NCOA6, MAX, EID1, TADA1, KDM5A, HEY1, ZMIZ2, TCERG1, ARID5B, THRAP3, BIRC2, DAXX, MLIP,
MAML2, MED9, SSX1, SRA1, VGLL2, NFE2, ZMYND11, ISL1, SRSF2, TDP2, TP63, AEBP2, RFXAP, CRY1, TBX6, CASP8AP2, ELANE, NR2C2, SND1, RNF20, NR1I3, SOX12, NFIL3, TFB2M, ASXL1,
CDYL, ZNF212, ENO1, SP100, BRCA1, NRIP1, CREBBP, EDF1, NKX2-5, NPAT, ZHX1, NACC2, RXRA, PHF12, TRIM28, DRAP1, MED20, CDK7, MED30, SMARCC2, SOX3, SLC26A3, LPIN2, LHX1, RAD54L2,
MED24, GPS2, FHL5, TLE5, EP300, CIITA, MED17, HDGF, GATA3, HDAC9, MMS19, TP53BP1, CITED4, PRDM16, NR5A1, TCP10L, CREB1, NFATC4, ZNF85, HCFC1, ABT1, RIPK3, NR2F1, BCL10, SMAD4,
KAT2B, PARK7, ACTN1, HIPK2, WTIP, RAP2C, ARHGAP35, GTF2F1, YY1, SPEN, MED13L, PSMC3, RXRB, COPS2, KAT5, HEYL, NR1D1, KDM1A, RYBP, MED13, TAF13, HR, TCF3, TADA2A, E2F8,
TRIP13, MED22, MYSM1, RBBP8, ATF2, MED8, SMYD1, ZNF136, KCNIP3, C1QBP, RARA, APEX1, ATF3, PRDM8, PLRG1, HSF4, HELZ2, SMARCE1, TAF10, LMO2, CCND1, WBP2, HDAC4, DDX17, CRY2,
SUPT7L, NRG1, MAML1, ZEB1, NR0B1, MTF1, RLIM, DDX1, HTATIP2, DDX5, ZNF763, LIF, NOTCH1, YAF2, MEF2A, SCAND1, MED12L, ZFX, MAK, ATF4, NR2F2, MIXL1, POU3F1, MED11, CITED2,
LMCD1, MRTFA, MAMSTR, ATF6, HDAC3, TRIM32, BTG1, SKOR2, CTNNB1, NR3C1, AHRR, MCIDAS, TFAP4, MED4, KMT2E, SOX11, ENY2, PIR, CD3D, MSC, GTF2A1L, MED19, SUFU, PFDN5, NEUROD1,
PSMC5, SMARCC1, TFAP2A, MED16, TAF1B, PAWR, PER1, MYBBP1A, ANKRA2, E2F6, N4BP2L2, DDX54, HINFP, DDIT3, RB1, SUPT20HL2, TRIB3, KCTD1, WNT4, PPARGC1A, SS18, HES6, PBXIP1, ZNF671, PSMD9,
LHX2, BCL9L, FEV, LHX3, TBL1X, PTPN14, PER2, TAF9, PPARD, IL31RA, NFE2L1, JUND, NCOA4, SCAI, CBX4, POU3F2, SMARCD2, FOXP3, TAF7, CLOCK, MED10, SUB1, ACTN2, UBE3A, CRYM,
RFXANK, TRERF1, LOXL2, PKN1, TWIST2, TMF1, NFKBIB, FOXH1, MAML3, CIRSR, ID4, HAND1, ZCCHC12, TBX15, FOXO1, NCOA1, DTX1, NEUROG3, LPXN, TFDP2, CTBP1, ZNF366, ECD, ZMYND8, MED31,
HSF2, FGF2, LDB1, WNT3A
